Cryptotis parvus: curated Gene Ontology annotations
Source: UniProt-GOA
Evidence codes: ISS sequence or structural similarity

mitochondrial inner membrane (cellular component, GO:0005743)
- MT-CYB (Cytochrome b): located in, ISS
